Organism: Homo sapiens
Source: miEAA, miRTarBase mature

microRNAs (1):
hsa-miR-615-3p

microRNA set: DNM1
